GO term: regulation of response to reactive oxygen species
Species: Rattus norvegicus
Database: Gene Ontology annotations
Description: Any process that modulates the frequency, rate or extent of response to reactive oxygen species.
Identifier: GO:1901031
Synonyms: regulation of response to active oxygen species; regulation of response to AOS; regulation of response to reactive oxidative species; regulation of response to reactive oxygen intermediate; regulation of response to ROI; regulation of response to ROS
Parent terms: is a regulation of response to oxidative stress
Regulates: regulates response to reactive oxygen species
Child terms with annotated genes: positive regulation of response to reactive oxygen species (1); regulation of removal of superoxide radicals (9)
Aspect: biological process
Evidence codes: IEA electronic annotation

Genes annotated directly (3):
- Sesn1 (sestrin 1): involved in, IEA
- Sesn2 (sestrin 2): involved in, IEA
- Sesn3 (sestrin 3): involved in, IEA

Further genes annotated to more specific terms (10):
Atox1 Atp7a Cd36 Cd36l1 Dhfr Epor Fbln5 Gch1 LOC134486712 Nfe2l2
